PSEN1 (Homo sapiens): relations recorded in MSigDB transcription factor motif sets

PSEN1 has its expression controlled by ETS2; FOXO1; FOXO4; GATA4; HSF1; MYOD1; NR3C1; SP1; SPI1.